Organism: Mus musculus
Source: MSigDB 2026.2.Mm, Mammalian Phenotype Ontology

Members (10):
Csnk2a1, Dyrk1a, Erf, Hgs, Hsd17b7, Itgb1, Pak1ip1, Smg9, Tmem67, Zfp423

Gene set: MP_DECREASED_HINDBRAIN_SIZE
size reduction or truncation of the part of the brain developed from the posterior of the three primary brain vesicles of the embryonic neural tube from which the metencephalon and myelencephalon are derived
Exact source: MP:0012263
